Organism: Homo sapiens
Source: DISEASES (Jensen lab), knowledge channel; confidence from 1 to 5

Genes annotated directly (6):
- AGA (aspartylglucosaminidase): confidence 5, MedlinePlus
- FUCA1 (alpha-L-fucosidase 1): confidence 5, MedlinePlus
- GNPTAB (N-acetylglucosamine-1-phosphate transferase subunits alpha and beta): confidence 4, UniProtKB-KW
- GNPTG (N-acetylglucosamine-1-phosphate transferase subunit gamma): confidence 4, UniProtKB-KW
- MCOLN1 (mucolipin TRP cation channel 1): confidence 4, UniProtKB-KW
- NEU1 (neuraminidase 1): confidence 5, MedlinePlus

Term: ICD10:E77
